# GO0048265 response to pain

Organism: Homo sapiens
Source: miEAA, miRWalk GO mature

microRNAs (18):
hsa-miR-1-3p, hsa-miR-10a-5p, hsa-miR-124-3p, hsa-miR-128-3p, hsa-miR-130a-3p, hsa-miR-138-5p, hsa-miR-16-5p, hsa-miR-18a-5p, hsa-miR-192-5p, hsa-miR-206, hsa-miR-215-5p, hsa-miR-26b-5p, hsa-miR-29a-3p, hsa-miR-302a-3p, hsa-miR-31-5p, hsa-miR-320a-3p, hsa-miR-335-5p, hsa-miR-7-5p
